Gene list: mitotic spindle assembly (GO:0090307)
Species: Caenorhabditis elegans
Database: WormEnrichr library GO Biological Process GeneRIF
Set type: genes linked to the term through PubMed papers that mention both

Genes (53):
air-1, air-2, aspm-1, bmk-1, bub-3, ced-10, cki-2, cyb-3, cyk-4, dhc-1, F47G4.4, fzy-1, hcp-1, hcp-2, ima-2, imb-1, klp-15, klp-16, klp-18, klp-7, knl-1, let-92, lis-1, mdf-1, mdf-2,
mei-1, mei-2, ndc-80, npp-5, paa-1, pch-2, pptr-2, rac-2, rsa-1, rsa-2, sas-4, sas-5, sas-6, sas-7, ska-1, spd-1, spd-2, spd-5, spdl-1, tac-1, tbg-1, tlk-1, tpxl-1, zen-4, zyg-1,
zyg-11, zyg-8, zyg-9
